Transcription factor: KDM2A (lysine demethylase 2A)
Species: Homo sapiens
Database: ChEA3 tissue library, upper GI
Content: genes co-expressed with the factor in samples of this tissue

Co-expressed genes (300):
ARHGEF11, ARFGEF2, CNOT1, SRCAP, ATP2A2, DIAPH1, MINK1, BIVM-ERCC5, GPR75, ZC3H7B, TRAPPC10, EIF4G1, ANXA11, NHSL3, MICALL1, TMX2P1, ANKRD52, RUSF1, IQGAP1, DLST, PCNX3, CCDC71, POLR2A, GCN1, RPS6KA4,
EEF2, GANAB, EIF4G2, IGLV5-52, ARHGEF34P, NUDT4B, NUDT4P2, RAI1, KIF1C, PRRC2A, TP53TG5, KMT2D, LAMA5, UBQLN1, HSFX1, SREBF2, HCFC1, GTF2I, SRRM2, IARS1, ESRP1, SLC38A1, RETSAT, FASN, ABCC1,
SLC38A10, MTSS2, CTNND1, HUWE1, COBLL1, CANX, ATP1A1, HDLBP, CRYZP1, NACC1, TRIO, U2AF2, APH1A, CEP170B, NUP188, CS, CAPN1, MFN2, UBR4, RP11-274B21.4, MYO1E, CLUH, SLC7A1, DAB2IP, PPP3R1,
BLTP2, VN1R81P, CDC42BPB, NUP205, PLEKHA7, PRRC2B, DDX5, AP1G1, MTOR, TTLL12, TAP2, GRHL2, ILRUN, RAPGEF1, SENP3, RP11-504G3.4, USP32P3, KCNJ5-AS1, CELSR2, IPO7, AC112229.1, SMG5, EWSR1, ACACA, ANAPC2,
POM121, CHD8, AC011290.5, ENTPD7, LMTK2, CDC42BPG, RANGAP1, HYOU1, SACK1H, ADAR, ITGB4, DNAJC5, GPT2, UNC13D, P4HB, PLEC, ENTPD6, NDST1, ACTN4, SLC25A5P1, CLPTM1, ESPL1, TRRAP, CCAR2, ACTR2,
SEC16A, DUOX1, HECTD1, UHMK1, SEC24C, VPS13D, PRPS1P2, SERPINB5, G6PD, IL13RA1, PRPF8, ATN1, EYA2, TDRD7, PSKH1, LIMK2, SPTLC1, TSSK6, PKDREJ, GTF2IP4, TMPPE, MROH6, NIBAN2, RP11-529F4.1, IRAK1,
AL109923.1, TTC7A, HELZ2, ITPRID2, PRKDC, HSPA9, NUP210, PI4KA, PTK2B, MPRIP, STAT1, LGALS3BP, MTMR8, RP13-39P12.2, BAZ2A, SLC7A8, NCKAP1, SBNO2, PTPRF, NECTIN1, BNC1, STAT6, CCNYL1, RP11-62J1.3, SLC39A14,
ATP5MF-PTCD1, HTT, PLXNA1, NBEAL2, SP1, ZNF572, MYBBP1A, RP11-651P23.4, EIF3C, LMNA, NPLOC4, ME1, STK40, ATRN, IPO4, TVP23C-CDRT4, UNC13B, RP11-598P20.3, IARS2, MYH9, SCRIB, KDM5D, MYOF, TPD52L2, PARP10,
RAVER1, HTATIP2, DDR1, SRC, TBC1D2, ALDOA, PADI3, UGT1A3, RNF213, EHBP1L1, RP4-730K3.3, TANC1, RP11-486B10.4, MT-CO1, LARP1, SQOR, PKM, PPAN-P2RY11, EXOC7, XPOT, PTBP3, AGRN, UGGT1, ADGRG1, FKBP8,
RP11-544M22.13, SEPTIN9, CAPRIN1, AMBRA1, SEC61A1, NUTM2G, PDIA3, GALNT14, ACTR3, CAST, JUP, LRPPRC, NFE2L1, PKP1, ALG1L6P, ITGA6, IGF2R, C11orf42, JAG1, ATXN2L, ZNF768, SF3B3, EVC, LASP1, ITPR3,
SLC25A43, RP3-468K18.6, GSR, RNF169, SMG7, DDX3Y, PTPN11, DYNC1H1, KCNN4, APP, MCL1, FBXW5, DAZAP1, SRPRA, TMEM250, TMEM259, SEMA4B, KLK8, EIF3B, TJP1, EPB41L1, TAOK2, GYS1, PACSIN3, CNOT12,
RXRA, GTF3C1, PLEKHG6, ATP11B, ELF4, PTGFRN, HDGF, RTEL1, CCDC6, MMP14, DOT1L, SPTAN1, PLAGL2, NDOR1, PCDH1, CTNNB1, LTBR, COL17A1, AC090945.1, MDFI, MSN, ITCH, EXOC6B, AP2B1, FERMT1
